Relations of Homo sapiens CLNS1A in MSigDB transcription factor motif sets, through Pathway Commons

CLNS1A has its expression controlled by MAF.